Compounds and their targets, DrugCentral
Organism: Lactobacillus casei

aminopterin: Dihydrofolate reductase (folA; pIC50 8.3; enzyme)
brodimoprim: Dihydrofolate reductase (folA; pKi 7.95; enzyme)
cycloguanil: Dihydrofolate reductase (folA; pKi 4.76; enzyme)
edatrexate: Dihydrofolate reductase (folA; pIC50 8.42; enzyme)
methotrexate: Dihydrofolate reductase (folA; pIC50 8.89; enzyme)
methotrexate: Thymidylate synthase (thyA; pIC50 4.4; enzyme)
pemetrexed: Dihydrofolate reductase (folA; pIC50 5.64; enzyme)
pemetrexed: Thymidylate synthase (thyA; pKi 6.26; enzyme)
phenolphthalein: Thymidylate synthase (thyA; pKi 5.33; enzyme)
raltitrexed: Thymidylate synthase (thyA; pIC50 5.1; enzyme)
tetroxoprim: Dihydrofolate reductase (folA; pKi 6.26; enzyme)
trimethoprim: Dihydrofolate reductase (folA; pKi 6.88; enzyme)
trimetrexate: Dihydrofolate reductase (folA; pIC50 7.57; enzyme)
